Relations of Homo sapiens STK10 in curated interaction databases, through Pathway Commons

STK10 interacts with AIFM1 (BioGRID) [PMID 35831314]; ARF6 (BioGRID) [PMID 34079125]; BORCS8 (BioGRID) [PMID 33961781]; CAMK4 (IntAct/BioGRID) [PMID 32707033]; CAV1 (BioGRID) [PMID 34079125]; CD81 (BioGRID) [PMID 23463506]; CFTR (IntAct) [PMID 36012204]; COLGALT1 (BioGRID) [PMID 35831314]; DPYSL2 (BioGRID) [PMID 35831314]; ENO1 (BioGRID) [PMID 22658674]; EZR (BioGRID) [PMID 34079125]; HNRNPH1 (BioGRID) [PMID 35831314]; HNRNPL (BioGRID) [PMID 28611215]; HSPA14 (BioGRID) [PMID 35831314]; KIFC1 (BioGRID) [PMID 26344197]; KRAS (BioGRID) [PMID 30639242, 34079125]; LAMP1 (IntAct/BioGRID) [PMID 29568061, 34079125]; LAMP2 (BioGRID) [PMID 34079125]; LYN (BioGRID) [PMID 34079125]; MAP1LC3A (IntAct/BioGRID) [PMID 35044719]; MILR1 (BioGRID) [PMID 33961781]; MOV10 (BioGRID) [PMID 22658674]; MRPL53 (BioGRID) [PMID 33961781]; MSN (BioGRID) [PMID 35831314]; NONO (IntAct/BioGRID) [PMID 30021884].
STK10 interacts with NUP50 (BioGRID) [PMID 35831314]; NXF1 (BioGRID) [PMID 22658674]; PLEKHA4 (BioGRID) [PMID 31091453]; PRNP (BioGRID) [PMID 36543142]; RAB11A (BioGRID) [PMID 37232246]; RAB25 (BioGRID) [PMID 37232246]; RAC1 (BioGRID) [PMID 31871319]; RHOA (BioGRID) [PMID 31871319]; RHOB (BioGRID) [PMID 31871319, 34079125]; RHOC (BioGRID) [PMID 31871319]; RHOF (BioGRID) [PMID 31871319]; RIGI (BioGRID) [PMID 32513696]; RIPK2 (IntAct/BioGRID) [PMID 32707033]; RPA1 (BioGRID) [PMID 35831314]; SHMT2 (BioGRID) [PMID 22658674]; SNW1 (BioGRID) [PMID 35831314]; SPECC1 (BioGRID) [PMID 36736316]; TANK (IntAct/BioGRID) [PMID 30561431]; TBC1D9 (BioGRID) [PMID 33961781]; TNIP2 (BioGRID) [PMID 27609421]; TOP3B (BioGRID) [PMID 35748872]; TRIM25 (BioGRID) [PMID 29117863]; TRIM67 (BioGRID) [PMID 36215168]; TXN (BioGRID) [PMID 35831314]; VIRMA (BioGRID) [PMID 29507755].
STK10 interacts with XPO1 (BioGRID) [PMID 26673895].